Slx1-Slx4 complex
Caenorhabditis elegans, Gene Ontology annotations

A heterodimeric protein complex that possesses an endonuclease activity that specifically cleaves certain types of branched DNA structures; because such structures often form during the replication ribosomal DNA (rDNA) repeats, the complex plays a role in the maintenance of rDNA. The subunits are known as Slx1 and Slx 4 in budding and fission yeasts, and are conserved in eukaryotes.

Identifier: GO:0033557
Parent terms: is a nuclear protein-containing complex; part of nuclear chromosome
Aspect: cellular component
Evidence codes: IBA biological aspect of ancestor; IDA direct assay; IEA electronic annotation

Genes annotated directly (2):
- slx-1 (Structure-specific endonuclease subunit SLX1 homolog): part of, IDA PMID:22927825; IEA; IBA
- him-18 (SAP domain-containing protein): part of, IDA PMID:22927825
